# granulosa cell tumor

Organism: Xenopus tropicalis
Source: Alliance of Genome Resources disease annotations
Evidence codes: IEA electronic annotation

A sex cord-gonadal stromal tumor that has material basis in granulosa cells and arises from the sex cord stroma.

Associated genes (16):
- amh (anti-Mullerian hormone): marker via orthology, IEA based on AMH (Hsa)
- ccnd2 (cyclin D2): marker via orthology, IEA based on CCND2 (Hsa)
- cdkn2b (cyclin-dependent kinase inhibitor 2B): marker via orthology, IEA based on CDKN2A (Hsa), CDKN2B (Hsa)
- ctnnb1 (catenin beta 1): implicated via orthology, IEA based on Ctnnb1 (Mmu)
- fancf (FA complementation group F): implicated via orthology, IEA based on FANCF (Hsa)
- fhit (fragile histidine triad): implicated via orthology, IEA based on FHIT (Hsa)
- foxl2 (forkhead box L2): implicated via orthology, IEA based on Foxl2 (Mmu)
- kit (KIT proto-oncogene receptor tyrosine kinase): marker via orthology, IEA based on KIT (Hsa)
- lhcgr (luteinizing hormone/choriogonadotropin receptor): marker via orthology, IEA based on LHCGR (Hsa)
- mgmt (O-6-methylguanine-DNA methyltransferase): implicated via orthology, IEA based on MGMT (Hsa)
- prkar2b (protein kinase, cAMP-dependent, regulatory subunit type II beta): marker via orthology, IEA based on PRKAR2B (Hsa)
- ptgs2 (prostaglandin-endoperoxide synthase 2): marker via orthology, IEA based on PTGS2 (Hsa)
- sgk1 (serum/glucocorticoid regulated kinase 1): marker via orthology, IEA based on SGK1 (Hsa)
- st14 (suppression of tumorigenicity 14): marker via orthology, IEA based on ST14 (Hsa)
- vegfa (vascular endothelial growth factor A): implicated via orthology, IEA based on VEGFA (Hsa)
- vegfb (vascular endothelial growth factor B): implicated via orthology, IEA based on VEGFA (Hsa)

Identifier: DOID:2999
Synonyms: cancer of granulosa cells; Granulosa Cell Cancer; Granulosa Cell Cancers; granulosa cell neoplasm; Granulosa Cells Cancer; Granulosa Cells Cancers
Parent terms: is a sex cord-gonadal stromal tumor; is a ovarian cancer
